PHYHIP
Homo sapiens, miEAA, NPInter mature

microRNAs (10):
hsa-miR-324-3p, hsa-miR-501-3p, hsa-miR-593-3p, hsa-miR-548v, hsa-miR-1913, hsa-miR-502-3p, hsa-miR-205-3p, hsa-miR-331-3p, hsa-miR-1207-3p, hsa-miR-367-3p
